Organism: Homo sapiens
Source: Human Protein Atlas

Genes (306):
FAM13C, TUSC3, FAM180A, NGF, CERCAM, FILIP1, SDK2, SEMA5B, C1QTNF2, FGFR2, MEOX2, PLCB4, PDE1A, CCDC146, RBP1, GALNT16, ANK3, HAND2, NTRK2, SSC5D, COL13A1, COL6A1, PYGO1, ADAMTSL1, C7,
DACH1, CYS1, ABI3BP, DNAH2, GDF6, CSGALNACT1, BMP5, ASPN, PRELP, FOXS1, MYL9, CHRDL1, MNS1, VAT1L, SLC24A3, STK32A, CLSTN2, COL5A2, KIAA1328, ANK2, SYTL2, PTN, RNF150, DCN, ANGPTL6,
PARD3B, ADAMTSL2, FIBIN, NPY5R, SLIT3, HEPH, DLG3, CPEB1, LRRC75A, PDZRN3, PTPN13, BHLHE22, ARHGAP15, ST6GAL2, GLP2R, CCDC102B, STUM, C1QTNF7, NCAM1, PBX1, SEMA6D, COLEC10, KIAA0408, MATN2, COL3A1,
TMEM200B, EPHA3, FBXL2, LOXL1, LRRC17, LRRC4B, FAM162B, SYNPO2, LTBP4, BGN, BMP4, EPHB3, FOXF1, RUNX1T1, COL8A2, DKK3, STON1, PLPP4, INPP4B, SYNGR1, PCDH18, SYT1, ECRG4, EDNRA, CNTN4,
NAV3, MXRA5, GLT8D2, SLC7A4, ADAMTS5, ADGRL3, HMSD, EFS, MRC2, CAMK4, LHX2, ARMCX1, PDE5A, IGFBP7, METTL24, ACTA2, RGS11, ZNF415, ZNF93, GGT5, ISLR, CTF1, PHACTR3, ADGRB3, CCN2,
NAP1L3, LHFPL6, SSPN, SLC17A8, CPXM2, THY1, UST, NDN, WFDC1, COL12A1, LDAF1, NID2, HMGCLL1, SPRY1, CRIM1, DACT1, CLIP3, FNDC1, COL21A1, MMP2, FRZB, TNN, HRC, GAL3ST4, FAM228B,
DACT3, ADGRA2, CAV1, ADCY5, PDZRN4, MBOAT2, DZIP1, SCN4B, ARHGAP24, RSPO2, PRTG, AMPH, MAP6, SFRP1, CHRM2, ITGBL1, FREM1, GEM, NLGN4X, PNMA8B, ADAMTS13, NEGR1, CYBRD1, ANTXR1, KITLG,
GDF2, GSTM5, FHL1, PLEKHH2, BEND5, CCBE1, OLFML2A, LRRC4C, HHIP, IL34, MYH10, CCDC80, OMD, OGN, LSAMP, ZFPM2, IL17RD, EMILIN1, CCDC171, FBLN2, TCF21, PTGDS, SGCD, GATA5, COL14A1,
ATP1B2, PLA2R1, MMP23B, GAB1, FBLN5, WDR17, SEMA3D, ELN, COL16A1, PKNOX2, JHY, MFAP4, LUM, OLFML1, CCDC3, PRICKLE1, MGAT4C, ANGPT1, EDNRB, PODN, PRKAR2B, MFAP2, GLI3, LTBP1, TIMP2,
UNC5C, LAMA4, OBSCN, GPM6A, REM1, NEXN, RBMS3, SVEP1, CD109, COL6A3, GPX8, ANGPTL2, SGCE, GUCY1A1, SUSD2, SHISA3, ITIH5, PGR, STAC, MUSK, KAZN, RERG, NFASC, PABPC5, FILIP1L,
FAT3, ECM1, MEGF6, SGCA, COLEC11, CNTN1, TBX2, IGSF10, NR2F2, FGF1, GDF11, RFTN2, FHOD3, RSPO3, CPZ, DPT, ANGPTL1, NPNT, MSRB3, FBN1, FZD7, AFAP1L2, GUCY1B1, MXRA8, PRSS35,
PLCL1, ARHGEF25, ROR1, OLFML3, CILP, PAMR1, HSPB2, NALCN, CRACD, PRKG1, ZBTB46, COL6A2, CXCL12, EFCC1, SLC1A7, VEGFC, FBLN1, LRRC7, ZNF519, TCEAL7, EFNB3, P2RX6, GUCY1A2, CLEC11A, IGFBP3,
SERPINE2, CD248, PLAC9, ADAM33, MAPK10, ASIC1

Gene class: Liver - Hepatic stellate cells (cell type enriched in tissue)
